Organism: Homo sapiens
Source: miEAA, NPInter mature

microRNAs (8):
hsa-miR-218-1-3p hsa-miR-195-3p hsa-miR-503-3p hsa-miR-125a-3p hsa-miR-16-1-3p hsa-miR-15b-5p hsa-miR-424-5p hsa-miR-497-3p

microRNA set: AC027601.1
